Organism: Drosophila melanogaster
Source: FlyEnrichr library GO Biological Process 2018
Set type: genes annotated to a Gene Ontology biological process

Genes (16):
- AdamTS-A (ADAM metallopeptidase with thrombospondin type 1 motif A)
- CG1486 (uncharacterized protein)
- how (held out wings)
- htl (heartless)
- Mrtf (Myocardin-related transcription factor)
- pbl (pebble)
- Rac1 (Rac1)
- Sema1a (Semaphorin 1a)
- Sema1b (Semaphorin 1b)
- Sema2a (Semaphorin 2a)
- Sema2b (Semaphorin 2b)
- Sema5c (Semaphorin 5c)
- Sin3A (Sin3A)
- sli (slit)
- Sply (Sphingosine-1-phosphate lyase)
- stumps (stumps)

Set: ameboidal-type cell migration (GO:0001667)
